Organism: Homo sapiens
Source: miEAA, miRWalk GO mature

microRNAs (16):
- hsa-miR-99a-3p
- hsa-miR-615-3p
- hsa-miR-124-3p
- hsa-miR-26b-5p
- hsa-miR-106b-5p
- hsa-miR-1-3p
- hsa-miR-16-5p
- hsa-miR-155-5p
- hsa-let-7e-5p
- hsa-miR-4326
- hsa-miR-503-5p
- hsa-miR-92a-3p
- hsa-miR-335-5p
- hsa-miR-34a-5p
- hsa-miR-484
- hsa-miR-23b-3p

microRNA set: GO0030118 clathrin coat
